Kinase: FASTK (Fas activated serine/threonine kinase)
Species: Homo sapiens
Database: KEA3, prePPI library
Content: binding partners predicted by PrePPI

Interacting proteins (36):
- ARHGAP4 (Rho GTPase activating protein 4)
- ABL1 (ABL proto-oncogene 1, non-receptor tyrosine kinase)
- MCF2L (MCF.2 cell line derived transforming sequence like)
- PPP1R13B (protein phosphatase 1 regulatory subunit 13B)
- KALRN (kalirin RhoGEF kinase)
- ARHGEF6 (Rac/Cdc42 guanine nucleotide exchange factor 6)
- MDFI (MyoD family inhibitor)
- ITSN1 (intersectin 1)
- YWHAE (tyrosine 3-monooxygenase/tryptophan 5-monooxygenase activation protein epsilon)
- ARHGEF18 (Rho/Rac guanine nucleotide exchange factor 18)
- RBPMS (RNA binding protein, mRNA processing factor)
- TIA1 (TIA1 cytotoxic granule associated RNA binding protein)
- VAV3 (vav guanine nucleotide exchange factor 3)
- ARHGEF4 (Rho guanine nucleotide exchange factor 4)
- PIK3R2 (phosphoinositide-3-kinase regulatory subunit 2)
- PSEN2 (presenilin 2)
- TRIO (trio Rho guanine nucleotide exchange factor)
- CALCOCO2 (calcium binding and coiled-coil domain 2)
- ARHGEF7 (Rho guanine nucleotide exchange factor 7)
- TRAF6 (TNF receptor associated factor 6)
- OBSCN (obscurin, cytoskeletal calmodulin and titin-interacting RhoGEF)
- VAV2 (vav guanine nucleotide exchange factor 2)
- NGEF (neuronal guanine nucleotide exchange factor)
- ARHGEF16 (Rho guanine nucleotide exchange factor 16)
- CRK (CRK proto-oncogene, adaptor protein)
- VDR (vitamin D receptor)
- SQSTM1 (sequestosome 1)
- ARHGEF11 (Rho guanine nucleotide exchange factor 11)
- WIPF1 (WAS/WASL interacting protein family member 1)
- VAV1 (vav guanine nucleotide exchange factor 1)
- FGD2 (FYVE, RhoGEF and PH domain containing 2)
- WWOX (WW domain containing oxidoreductase)
- HNRNPH2 (heterogeneous nuclear ribonucleoprotein H2)
- SFN (stratifin)
- BTK (Bruton tyrosine kinase)
- HSP90AA1 (heat shock protein 90 alpha family class A member 1)
